Mismatch repair
Homo sapiens, miEAA, KEGG mature

microRNAs (346):
hsa-miR-1226-3p hsa-miR-377-5p hsa-miR-151a-3p hsa-miR-24-3p hsa-miR-374c-3p hsa-miR-3065-5p hsa-miR-6836-3p hsa-miR-4475 hsa-miR-196a-5p hsa-miR-1976 hsa-miR-4745-5p hsa-miR-4720-5p hsa-miR-4693-5p hsa-miR-1200 hsa-miR-6787-3p hsa-miR-4676-5p hsa-miR-512-5p hsa-miR-5189-5p hsa-miR-92a-3p hsa-miR-519d-3p hsa-miR-30a-5p hsa-miR-3163 hsa-miR-1301-3p hsa-miR-3686 hsa-miR-4481
hsa-miR-6765-5p hsa-miR-130a-3p hsa-miR-16-1-3p hsa-miR-30d-5p hsa-miR-4253 hsa-miR-4735-5p hsa-miR-4722-3p hsa-miR-218-5p hsa-miR-5571-5p hsa-miR-484 hsa-let-7f-1-3p hsa-miR-4693-3p hsa-miR-4642 hsa-miR-192-5p hsa-miR-409-3p hsa-miR-7106-5p hsa-miR-6888-3p hsa-miR-29b-1-5p hsa-miR-1237-3p hsa-miR-16-5p hsa-miR-302d-3p hsa-miR-4659a-3p hsa-miR-3182 hsa-miR-6783-3p hsa-miR-222-5p
hsa-miR-6514-3p hsa-miR-331-5p hsa-miR-3652 hsa-miR-485-5p hsa-miR-6893-5p hsa-miR-4680-3p hsa-miR-93-5p hsa-miR-122-5p hsa-miR-193b-3p hsa-miR-326 hsa-miR-6736-3p hsa-miR-4692 hsa-miR-1343-3p hsa-miR-215-5p hsa-miR-520c-3p hsa-miR-4768-5p hsa-miR-6862-5p hsa-miR-1233-3p hsa-miR-3666 hsa-miR-767-5p hsa-miR-6755-3p hsa-miR-324-5p hsa-miR-6884-5p hsa-miR-30e-5p hsa-let-7c-5p
hsa-miR-301b-3p hsa-miR-92b-3p hsa-miR-4659b-3p hsa-let-7i-5p hsa-miR-4779 hsa-miR-4753-3p hsa-miR-18a-5p hsa-miR-6854-5p hsa-miR-4318 hsa-miR-381-3p hsa-miR-4513 hsa-miR-6829-3p hsa-miR-4447 hsa-miR-3152-5p hsa-miR-23a-5p hsa-miR-498-5p hsa-miR-3913-5p hsa-miR-5091 hsa-miR-593-5p hsa-miR-3664-3p hsa-miR-544b hsa-miR-590-3p hsa-miR-4478 hsa-miR-658 hsa-miR-214-5p
hsa-miR-30b-5p hsa-miR-7111-5p hsa-miR-3151-3p hsa-miR-7111-3p hsa-miR-4323 hsa-miR-124-3p hsa-miR-615-3p hsa-miR-1250-3p hsa-miR-302b-3p hsa-miR-6894-5p hsa-miR-6809-3p hsa-miR-4728-3p hsa-miR-6866-5p hsa-miR-103a-3p hsa-miR-520h hsa-miR-4665-5p hsa-miR-5197-5p hsa-miR-186-5p hsa-miR-501-5p hsa-miR-1296-3p hsa-miR-134-5p hsa-miR-3135b hsa-miR-6825-5p hsa-miR-542-3p hsa-miR-7161-5p
hsa-miR-765 hsa-miR-4635 hsa-miR-29b-2-5p hsa-miR-4768-3p hsa-miR-1324 hsa-miR-98-3p hsa-miR-6856-3p hsa-miR-219a-1-3p hsa-miR-302f hsa-miR-1234-3p hsa-miR-887-5p hsa-miR-106a-5p hsa-miR-3929 hsa-miR-6860 hsa-miR-302e hsa-miR-4722-5p hsa-miR-202-3p hsa-miR-219b-3p hsa-miR-33a-3p hsa-miR-4458 hsa-miR-1225-3p hsa-miR-4695-5p hsa-miR-1827 hsa-let-7a-3p hsa-miR-6872-3p
hsa-miR-1185-1-3p hsa-miR-6869-5p hsa-miR-383-5p hsa-miR-7977 hsa-miR-98-5p hsa-miR-302c-3p hsa-miR-3166 hsa-miR-877-3p hsa-miR-665 hsa-miR-6499-3p hsa-miR-4999-3p hsa-miR-4324 hsa-miR-5588-5p hsa-miR-5092 hsa-miR-26a-5p hsa-miR-31-5p hsa-miR-6868-3p hsa-miR-17-5p hsa-miR-330-3p hsa-miR-196b-5p hsa-miR-4789-5p hsa-miR-6857-3p hsa-miR-29a-3p hsa-miR-526b-3p hsa-miR-5694
hsa-miR-6791-3p hsa-miR-1231 hsa-miR-5002-5p hsa-miR-372-3p hsa-miR-130b-5p hsa-miR-4500 hsa-let-7f-5p hsa-miR-450a-1-3p hsa-miR-504-3p hsa-miR-149-5p hsa-miR-7515 hsa-miR-4472 hsa-miR-561-3p hsa-miR-612 hsa-miR-188-3p hsa-miR-196a-3p hsa-miR-3187-5p hsa-miR-6808-5p hsa-miR-106b-5p hsa-miR-892a hsa-miR-142-5p hsa-miR-23b-5p hsa-miR-3945 hsa-miR-520b-3p hsa-miR-383-3p
hsa-miR-150-5p hsa-miR-5187-3p hsa-miR-375-3p hsa-miR-4427 hsa-miR-939-3p hsa-miR-1-3p hsa-miR-1304-5p hsa-miR-30c-5p hsa-miR-4525 hsa-miR-5580-3p hsa-miR-6729-3p hsa-miR-517-5p hsa-miR-335-5p hsa-miR-1285-3p hsa-miR-139-3p hsa-miR-548at-5p hsa-miR-1224-3p hsa-miR-5580-5p hsa-miR-4775 hsa-miR-5681b hsa-miR-8087 hsa-miR-3614-5p hsa-miR-136-5p hsa-miR-346 hsa-miR-520a-3p
hsa-miR-148b-3p hsa-miR-7849-3p hsa-miR-3976 hsa-miR-942-5p hsa-miR-4743-3p hsa-miR-133a-5p hsa-miR-20a-5p hsa-miR-6780b-3p hsa-miR-4430 hsa-miR-2467-5p hsa-miR-101-3p hsa-miR-107 hsa-miR-324-3p hsa-miR-15a-5p hsa-miR-34a-5p hsa-miR-548u hsa-miR-26b-5p hsa-miR-7703 hsa-miR-510-5p hsa-miR-6870-5p hsa-miR-302a-3p hsa-miR-6852-5p hsa-miR-301a-3p hsa-miR-153-5p hsa-miR-1185-2-3p
hsa-miR-20b-5p hsa-miR-3122 hsa-miR-6833-3p hsa-miR-1251-5p hsa-miR-4288 hsa-miR-3159 hsa-miR-3975 hsa-miR-877-5p hsa-miR-6086 hsa-miR-3188 hsa-miR-619-5p hsa-miR-4514 hsa-miR-7107-5p hsa-miR-138-5p hsa-miR-6864-5p hsa-miR-7160-5p hsa-miR-6811-3p hsa-miR-520e-3p hsa-let-7d-5p hsa-miR-4266 hsa-miR-7855-5p hsa-miR-106a-3p hsa-miR-520g-3p hsa-miR-4645-5p hsa-miR-4439
hsa-miR-4666a-3p hsa-miR-345-5p hsa-miR-6855-3p hsa-miR-4723-5p hsa-miR-186-3p hsa-miR-145-5p hsa-miR-5698 hsa-miR-6863 hsa-miR-19b-3p hsa-let-7e-5p hsa-miR-6126 hsa-miR-296-3p hsa-miR-222-3p hsa-miR-6747-3p hsa-miR-6727-3p hsa-miR-23b-3p hsa-miR-7162-3p hsa-miR-1913 hsa-miR-300 hsa-miR-1246 hsa-miR-661 hsa-miR-1275 hsa-let-7a-5p hsa-let-7g-5p hsa-let-7b-3p
hsa-miR-759 hsa-miR-4799-3p hsa-miR-4793-3p hsa-miR-520d-3p hsa-miR-339-5p hsa-miR-3136-5p hsa-miR-632 hsa-miR-6513-5p hsa-miR-7-5p hsa-miR-373-3p hsa-miR-3120-5p hsa-miR-940 hsa-miR-216b-3p hsa-miR-4673 hsa-miR-454-3p hsa-miR-6850-3p hsa-miR-4786-3p hsa-miR-183-5p hsa-miR-4433a-3p hsa-miR-6742-3p hsa-miR-660-3p hsa-miR-4678 hsa-miR-143-5p hsa-miR-130b-3p hsa-miR-6506-5p
hsa-miR-18a-3p hsa-miR-4279 hsa-let-7f-2-3p hsa-miR-744-5p hsa-miR-7846-3p hsa-miR-6500-3p hsa-miR-21-5p hsa-let-7b-5p hsa-miR-4295 hsa-miR-6131 hsa-miR-155-5p hsa-miR-4742-3p hsa-miR-1279 hsa-miR-3118 hsa-miR-5590-3p hsa-miR-6807-5p hsa-miR-3179 hsa-miR-96-5p hsa-miR-5010-5p hsa-miR-575 hsa-miR-625-5p
